vesicle fusion with Golgi apparatus (GO:0048280)
Mus musculus, miEAA, GO Annotations indirect mature

microRNAs (5):
mmu-miR-129-5p mmu-miR-223-3p mmu-miR-491-5p mmu-miR-5129-5p mmu-miR-669n
